DisGeNET Gene-Disease Associations
Organism: Homo sapiens
Source: Harmonizome
Gene-disease associations sourced from curated repositories, GWAS catalogues, animal models and the scientific literature

Infantile Liver Failure Syndrome: LARS1, MARS1, NBAS
Pelviscapular Dysplasia: TBX15
Chitotriosidase Deficiency: CHIT1
Recurrent Proliferative Glomerulonephritis: KRT20, MS4A1
Familial Acoustic Neuroma: NF2
Chronic Urinary Tract Infection: AMBP, PLAAT4, TLR2, TLR4
Fava Bean-Induced Hemolytic Anemia: CASK, G6PD
  A kind of hemolytic anemia that is induced by the ingestion of fava beans. (Human Phenotype Ontology, HP_0004814)
Pancreatic Vipoma: MSH2
Imperforate Tricuspid Valve: MYH7
Aplasia Of The Parotid Gland: FGF10, FGFR2, FGFR3
  Absence of the parotid gland. (Human Phenotype Ontology, HP_0009740)
Hypobetalipoproteinemia, Familial, Apolipoprotein B: APOB
Sectoral Retinitis Pigmentosa: ABCA4, RHO
Overriding Structures: DCAF8, TRIM63
C3 Glomerulonephritis: C3, CFB, CFH, CFHR5, CFI, MBL2
Chronic Proliferative Glomerulonephritis: IFNG
Primary Hypertriglyceridemia: HFE, LPL
Blue Rubber Bleb Nevus Syndrome: GLMN, KRIT1, TEK
Indolent Multiple Myeloma: MYC
Abdominal Obesity-Metabolic Syndrome 3: AHDC1, DYRK1B
Conus Medullaris Syndrome: CCL2, PLAT, TNF
Akinetic Mutism: PRNP
  A brain disease characterized by marked reduction of nearly all motor functions including facial expressions, gestures and speech output, but with some degree of alertness. (Human Disease Ontology, DOID_4267)
Limb-Girdle Myopathy: GYG1, PYGM, RUNX2
Lactic Aciduria: LDHD
Pulmonary Amyloidosis: TTR
2-Aminoadipic 2-Oxoadipic Aciduria: DHTKD1
Infantile Apnea: POMC
Familial Meningioma: MN1, NF2, PDGFB, PTEN, SMARCE1, SUFU
  OMIM mapping confirmed by DO. [SN]. (Human Disease Ontology, DOID_4586)
Corneal Hypoesthesia: CHST6
Terminal Ileitis: CASP8, CRP, TNF
Ovarian Fibromata: MIB1, MKI67, MUC16, PTCH1, PTCH2, SUFU
